Organism: Homo sapiens
Source: Harmonizome dataset GO Biological Process Annotations
Set type: biological process
Association: gene-biological process associations from curated gene annotations
Measurement: association by literature curation

Genes (25):
- ATP7A (ATPase copper transporting alpha)
- BATF (basic leucine zipper ATF-like transcription factor)
- BCL3 (BCL3 transcription coactivator)
- BRAF (B-Raf proto-oncogene, serine/threonine kinase)
- FOXP1 (forkhead box P1)
- FUT7 (fucosyltransferase 7)
- GATA3 (GATA binding protein 3)
- IL12B (interleukin 12B)
- IL18R1 (interleukin 18 receptor 1)
- IL4 (interleukin 4)
- LEF1 (lymphoid enhancer binding factor 1)
- NCOR1 (nuclear receptor corepressor 1)
- NKX2-3 (NK2 homeobox 3)
- PAX1 (paired box 1)
- PTGER4 (prostaglandin E receptor 4)
- RC3H1 (ring finger and CCCH-type domains 1)
- RC3H2 (ring finger and CCCH-type domains 2)
- RELB (RELB proto-oncogene, NF-kB subunit)
- RORA (RAR related orphan receptor A)
- RORC (RAR related orphan receptor C)
- RSAD2 (radical S-adenosyl methionine domain containing 2)
- SATB1 (SATB homeobox 1)
- SEMA4A (semaphorin 4A)
- STOML2 (stomatin like 2)
- TNFSF4 (TNF superfamily member 4)

Gene list: cd4-positive, alpha-beta t cell activation
The change in morphology and behavior of a CD4-positive, alpha-beta T cell resulting from exposure to a mitogen, cytokine, chemokine, cellular ligand, or an antigen for which it is specific. (Gene Ontology, GO_0035710)
Link: http://amigo.geneontology.org/amigo/term/GO:0035710
